TTLL7 (Homo sapiens): relations recorded in curated interaction databases

TTLL7 interacts with ANXA2 (IntAct/BioGRID) [PMID 30021884]; APP (BioGRID) [PMID 21244100, 21832049]; CSNK2A1 (IntAct/BioGRID) [PMID 28514442, 33961781]; CSNK2A2 (IntAct/BioGRID) [PMID 28514442, 33961781]; CUL4B (IntAct/BioGRID) [PMID 21145461]; LMO4 (IntAct/BioGRID) [PMID 32296183]; MEF2A (IntAct/BioGRID) [PMID 25609649]; PRKN (BioGRID) [PMID 35256949]; VIRMA (BioGRID) [PMID 29507755]; YWHAE (BioGRID) [PMID 35271311]; YWHAG (IntAct/BioGRID) [PMID 28514442, 33961781]; YWHAH (IntAct/BioGRID) [PMID 28514442, 33961781]; ZDHHC17 (BioGRID) [PMID 24705354]; ZMYM1 (IntAct/BioGRID) [PMID 28514442, 33961781].